negative regulation of protein localization to plasma membrane
Homo sapiens, Gene Ontology annotations

Any process that stops, prevents or reduces the frequency, rate or extent of protein localization to plasma membrane.

Identifier: GO:1903077
Synonyms: down regulation of protein localisation in plasma membrane; down regulation of protein localization in plasma membrane; down regulation of protein localization to plasma membrane; down-regulation of protein localisation in plasma membrane; down-regulation of protein localization in plasma membrane; down-regulation of protein localization to plasma membrane
Parent terms: is a regulation of protein localization to plasma membrane; is a negative regulation of protein localization to cell periphery; is a negative regulation of protein localization to membrane
Regulates: negatively regulates protein localization to plasma membrane
Child terms with annotated genes: negative regulation of Golgi to plasma membrane protein transport (7); negative regulation of endosome to plasma membrane protein transport (1)
Aspect: biological process
Evidence codes: IDA direct assay; IEA electronic annotation; IMP mutant phenotype; ISS sequence or structural similarity

Genes annotated directly (25):
- ABI3 (ABI family member 3): involved in, ISS; IEA
- AP2M1 (adaptor related protein complex 2 subunit mu 1): involved in, IMP (has input ITGB1; has input ITGA1) PMID:19581412
- BCL2L1 (BCL2 like 1): involved in, IDA PMID:21041309
- CLTC (clathrin heavy chain): involved in, IMP (has input ITGB1; has input ITGA1) PMID:19581412
- DAB2 (DAB adaptor protein 2): involved in, IMP (has input ITGA1; has input ITGA5; has input ITGB1) PMID:19581412
- DDI2 (DDI proteasomal shuttling factor 2): acts upstream of or within, ISS (has input SLC28A1; occurs in intestine; has input SLC28A2; occurs in intestine; has input SLC28A3) PMID:22492015
- GBP1 (guanylate binding protein 1): involved in, IMP (has input PTPRC; occurs in T cell) PMID:24337748
- LGALS13 (galectin 13): involved in, IDA (has input SLC7A11) PMID:40246981
- LRRC15 (leucine rich repeat containing 15): involved in, IMP (has input CXADR) PMID:18385238
- MEST (mesoderm specific transcript): involved in, ISS
- MRAP (melanocortin 2 receptor accessory protein): involved in, IDA (regulates transport of MC1R; part of negative regulation of adenylate cyclase-activating G protein-coupled receptor signaling pathway; regulates transport of MC3R; part of negative regulation of adenylate cyclase-activating G protein-coupled receptor signaling pathway) PMID:19329486
- MRAP2 (melanocortin 2 receptor accessory protein 2): involved in, IDA (regulates transport of MC1R; part of negative regulation of adenylate cyclase-activating G protein-coupled receptor signaling pathway; regulates transport of MC3R; part of negative regulation of adenylate cyclase-activating G protein-coupled receptor signaling pathway) PMID:19329486
- NUMB (NUMB endocytic adaptor protein): involved in, IMP (has input ITGA5) PMID:19581412
- PICALM (phosphatidylinositol binding clathrin assembly protein): involved in, IMP (has input GRIA2; part of negative regulation of protein localization to cell surface) PMID:21221849
- PID1 (phosphotyrosine interaction domain containing 1): involved in, IDA (happens during cellular response to insulin stimulus) PMID:19079291
- PPFIA1 (PPFI scaffold protein A1): acts upstream of or within, IMP PMID:22266902
- PPP2R5A (protein phosphatase 2 regulatory subunit B'alpha): involved in, IMP PMID:21075214
- RHOQ (ras homolog family member Q): involved in, IMP PMID:11309621; IEA
- SFN (stratifin): involved in, IMP PMID:24124604
- TGFB1 (transforming growth factor beta 1): involved in, IDA (has input CLDN5; occurs in cerebral cortex endothelial cell; has input CDH5; causally upstream of positive regulation of vascular permeability) PMID:21168935; IDA (has input NCR2; occurs in natural killer cell; has input KIR2DS4; occurs in natural killer cell; has input PRF1) PMID:24586048
- TMBIM1 (transmembrane BAX inhibitor motif containing 1): involved in, IMP (has input FAS) PMID:21107705
- TMEM59 (transmembrane protein 59): involved in, IDA (has input APP) PMID:20427278
- WNK1 (WNK lysine deficient protein kinase 1): involved in, ISS
- WNK3 (WNK lysine deficient protein kinase 3): involved in, IDA (has input SLC26A9) PMID:17673510
- WNK4 (WNK lysine deficient protein kinase 4): involved in, ISS; IEA

Complexes and other annotated entities (1):
- Amyloid-beta protein 42 oligomeric complex: involved in, IDA (has input GRIN1; has input GRIN2B; has input EPHB2; has input DBN1) PMID:17251419

Further genes annotated to more specific terms (6):
- LYPLAL1 (lysophospholipase like 1)
- ANXA13 (annexin A13)
- PKDCC (protein kinase domain containing, cytoplasmic)
- LYPLA1 (lysophospholipase 1)
- ALDH7A1 (aldehyde dehydrogenase 7 family member A1)
- CSK (C-terminal Src kinase)
